Factor: HOXA11 (homeobox A11)
Species: Homo sapiens
Database: ChIP-Atlas target genes
Method: ChIP-seq peaks within 5 kb of the transcription start site, averaged over public experiments; at most 1,000 genes are listed

Genes ranked by mean peak score (19):
RGPD2, RGPD1, EMILIN2, MAMDC2, MTRNR2L9, MTRNR2L8, AMY2A, MTRNR2L6, MTRNR2L2, MSH3, DHFR, MTRNR2L10, ISG15, AGRN, MYOD1, TP53, PRL, MMP3, MMP2
